response to interleukin-12 (GO:0070671)
Mus musculus, miEAA, GO Annotations indirect mature

microRNAs (3):
mmu-miR-150-5p, mmu-miR-26a-5p, mmu-miR-375-3p
